microRNA set: NONMMUG041952
Species: Mus musculus
Database: miEAA, NPInter mature

microRNAs (4):
mmu-miR-331-3p mmu-miR-6394 mmu-miR-351-5p mmu-miR-6367
